Organism: Homo sapiens
Source: ChEA3 tissue library, heart
Content: genes co-expressed with the factor in samples of this tissue

Co-expressed genes (300):
ZSCAN1, NKX2-5, C1QTNF4, WNT2, GJA3, IRX1, RTN4RL1, GRIA4, TRPC3, ADGRG7, CPS1, OBSL1, IRX2-DT, IRX4, PRRT4, NEURL2, BNIP3, IRX2, DOK4, IL17D, VCAM1, NKX2-6, MMP15, PCDHB8, KLHL14,
CNTN5, LBH, WFIKKN1, ADRA2B, EPHB3, EXTL3, ID4, LRRN4, FAM201B, MAN1C1, TSPAN15, PTH1R, BMP2, MAGEF1, TLE6, TBX10, RXRG, PSAPL1, RP1-161N10.1, MAGED2, SMAD6, CENPVL3, BAMBI, SORCS1, ADGRB2,
TPI1, HCN4, FBN2, PIGQ, ALDOA, KCNH7, PNMA8B, RIMS3, FGF16, AMH, SMTNL2, IGFALS, ERBB2, CACNG6, GATA5, ARTN, RSPH14, NRXN1, ATP1A1, PLD3, TAFA4, DACT1, RP11-1348G14.6, CREM, CACNA1D,
USH1G, SREBF2, CCDC60, PCDHAC1, BRAT1, ANKRD16, SEPTIN12, ARHGAP45, KIAA0319, AKAP8L, EGFEM1P, RP11-544M22.13, PFKP, TNNI1, BBLN, IL25, B4GAT1, RP11-262H14.5, MCRIP2P1, ANKRD63, PGAM1, LRRN3, ABCA7, COL22A1, DHRS13,
ALKBH5, LYZL4, ZNF837, TMEM129, KIF26B, VWDE, KIF26A, WNT11, NTN3, MSX2, TSPOAP1, MIF, MEIS2, WDR86, GATA4, SPATA25, NT5C3B, SLIT1, C9orf50, BBS1, REPIN1, APBB1, ID3, SORCS3, COL11A2,
TSTD1, SC5D, WNT5B, HID1, MIB2, SAMD10, CCDC8, FRAT1, CCR10, NDN, LTBP1, CCDC102A, EPHA8, CORO7-PAM16, AP000344.4, ASTN1, SRCIN1, PTH2, REEP6, DEAF1, RP11-120I21.3, DKKL1, SLC26A11, RADIL, KNDC1,
ADCK5, ABHD8, SCRN2, PDK1, PAGR1, FBXO46, PDK3, PRDM16, ZNF775, EGLN1P1, LRRC75B, OTOGL, PPP2R1A, PPFIA2, RP11-290H9.2, PAQR6, SPSB4, COL18A1, ICAM4, PRDX2, SLC34A3, MASP1, FAM171A2, ALK, FAAP100,
RP11-561C5.4, SH3GLB2, HDAC5, AKAP17A, KLHDC3, NISCH, SHROOM2, MYH6, LRRC24, BEX4, IFT140, FAM162A, NKPD1, ZSCAN18, GAL3ST3, PLEKHH3, NRSN2, STX16-NPEPL1, ALDH4A1, TMEM161A, UNCX, SIX5, PEMT, PGK1, RP11-629F19.1,
ATP6V1G2, PCDHA2, LRFN1, NR2F6, MIR1915HG, PLPPR3, IRF2BPL, ARRDC1, KCNN1, BMP7, ENTREP1, LRRC14, PPFIA4, DOC2GP, SHD, MEGF8, GPI, VSTM2L, GNRHR2P1, JPH3, UNC5CL, PDXP, AKR7A2, DHX30, PBX4,
PNMA8A, CLCNKB, SCRIB, SH3GL3, COL13A1, WDR6, RBM38, TMEM259, CTBP1, ZNRF3, NAT14, ENO1, C1orf159, CDK9, RGS14, BEX3, DPCD, THA1P, ZNF503, HSD11B1L, PRXL2B, GPSM1, PCSK4, POLRMT, ANXA6,
H1-10, ZNF219, FBH1, ODAM, DERL3, PFKL, UNC5B, ARHGEF4, TBX3, RPS27P25, RCSD1, SNX21, PPP1R26, LAMB2, MVB12B, PCDHB15, PDGFD, GLTPD2, PCDHA6, AC007325.4, GPS1, RPSAP33, MDK, PACS2, MAPK8IP3,
RHPN1, RAB40C, COQ8B, ZNF444, TAF6L, HDAC6, LINGO3, CHDH, RGS12, OGDHL, SCMH1, PNMA3, PTOV1, TMEM132A, NT5C, SMARCD3, TRMU, USP11, LZTS2, SEMA6D, BEX2, SLC16A8, RPS26P6, RHOT2, GPR153

Transcription factor: TBX2 (T-box transcription factor 2)
